Organism: Homo sapiens
Source: DisGeNET, curated associations
Class: Disease or Syndrome

Associated genes (5):
- KRT5 (keratin 5): score 0.70; CTD, GENOMICS_ENGLAND, ORPHANET; 1 papers
- POFUT1 (protein O-fucosyltransferase 1): score 0.66; CTD, GENOMICS_ENGLAND, ORPHANET; 1 papers
- POGLUT1 (protein O-glucosyltransferase 1): score 0.62; CTD, GENOMICS_ENGLAND, ORPHANET; 1 papers
- PSENEN (presenilin enhancer, gamma-secretase subunit): score 0.52; GENOMICS_ENGLAND, ORPHANET; 2 papers
- ADAM10 (ADAM metallopeptidase domain 10): score 0.31; CTD; 0 papers

Disease: dowling-degos disease
UMLS: C3714534
